Set: protein import into nucleus (GO:0006606)
Species: Caenorhabditis elegans
Database: WormEnrichr library GO Biological Process 2018
Set type: genes annotated to a Gene Ontology biological process

Genes (30):
C37C3.12 F36F2.1 ima-1 ima-2 ima-3 imb-1 imb-2 imb-3 npp-1 npp-10 npp-11 npp-13 npp-14 npp-15 npp-19 npp-2 npp-20 npp-3 npp-4 npp-5 npp-7 npp-8 npp-9 nxt-1 ran-1
ran-4 T16G12.6 tag-243 tsr-1 xpo-2
